regulation of cell wall (1->3)-beta-D-glucan biosynthetic process
Schizosaccharomyces pombe, Gene Ontology annotations

Any process that modulates the rate, frequency, or extent of the chemical reactions and pathways resulting in the formation of (1->3)-beta-D-glucans, compounds composed of glucose residues linked by (1->3)-beta-D-glucosidic bonds, found in the walls of cells.

Identifier: GO:0090334
Parent terms: is a regulation of cell wall macromolecule metabolic process; is a regulation of (1->3)-beta-D-glucan biosynthetic process; is a regulation of cell wall organization or biogenesis
Regulates: regulates cell wall (1->3)-beta-D-glucan biosynthetic process
Child terms with annotated genes: regulation of ascospore wall (1->3)-beta-D-glucan biosynthetic process (2)
Aspect: biological process
Evidence codes: IEA electronic annotation; IMP mutant phenotype

Genes annotated directly (7):
- pck1 (protein kinase C (PKC)-like Pck1): involved in, IMP PMID:10504305; IEA
- pck2 (protein kinase C Pck2): involved in, IMP PMID:10504305; IEA
- pkd2 (plasma membrane TRP-like calcium ion channel Pkd2): involved in, IMP PMID:15537393
- rga5 (Rho-type GTPase-activating protein Rga5): involved in, IMP PMID:12519200
- rgf1 (RhoGEF family guanine nucleotide exchange factor Rgf1): involved in, IMP PMID:16421249; IEA
- rgf2 (RhoGEF for Rho1 Rgf2): involved in, IEA
- rho1 (Rho family GTPase Rho1): involved in, IMP PMID:16421249
